Organism: Danio rerio
Source: Gene Ontology annotations
Aspect: biological process
Evidence codes: ISS sequence or structural similarity

Genes annotated directly (1):
- tsku (tsukushi small leucine rich proteoglycan homolog (Xenopus laevis)): involved in, ISS

GO term: growth plate cartilage chondrocyte development
The progression of a growth plate cartilage chondrocyte over time from after its fate commitment to the mature cell.
Identifier: GO:0003431
Parent terms: is a chondrocyte development involved in endochondral bone morphogenesis; part of growth plate cartilage chondrocyte differentiation
